Organism: Homo sapiens
Source: Harmonizome dataset CCLE Cell Line Gene CNV Profiles
Set type: cell line
Association: gene-cell line associations by copy number variation of gene across cell lines
Measurement: copy number variation by microarray

High copy number (834):
ENTPD1-AS1, ZNF277, KRTAP16-1, PROKR2, PPP1R3A, KRT36, KLHL10, KLHL11, KRTAP17-1, LOC100505782, LSMEM1, SMIM30, KRT19, ACLY, EIF3IP1, KRT37, KRT34, DOCK4, KRT32, KRT31, KRTAP9-8, KRT13, IMMP2L, KRT9, KRTAP9-2,
KRTAP9-3, KRT33A, SAMTOR, KRTAP9-4, LRRN3, GPR85, KRT35, KRT38, KRT14, KRT15, LINC00974, IFRD1, TMEM168, KRTAP9-9, KRT33B, MIR3666, TFEC, MDFIC, GNAT3, MAGI2-AS3, RNY4, SEMA3C, HGF, LSM8, ANKRD7,
ABHD15, GIT1, ANKRD13B, TP53I13, CORO6, NT5C3B, GAST, HAP1, HNF1B, JUP, THRA, CRYBA1, MIR4523, EIF1, DDX52, NUFIP2, TAOK1, FKBP10, KRT16, KRT42P, P3H4, KRT17, SYNRG, DUSP14, C17orf78,
TADA2A, SOCS7, ACACA, CSF3, MED24, FOXP2, GNAI1, TES, NAMPT, CDHR3, SYPL1, YWHAEP7, LOC440434, MRPL45, GPR179, KCND2, SSH2, GPC3, CCDC71L, CTTNBP2, MAGI2-AS2, CD36, SEMA3E, SEMA3D, CACNA2D1,
PNPLA8, DLD, LAMB4, LAMB1, SEMA3A, ATXN7L1, RINT1, EFCAB10, PCLO, ARHGAP23, HBP1, PRKAR2B, PIK3CG, CBLL1, SLC26A3, LRRC3C, GSDMA, PSMD3, SLC26A4-AS1, DUS4L, BCAP29, SLC26A4, LINC00298, DNAJB9, THAP5,
LINC02903, ASZ1, WNT2, ST7-OT3, LHFPL3-AS1, KMT2E-AS1, SRPK2, GPR22, COG5, CFTR, ST7-AS2, RNU6-78P, RXFP2, LHFPL3-AS2, CTDSPL, RBL2, GSDMB, ORMDL3, REXO1L1P, KMT2E, TEX47, POLR2J3, LINC01004, GRM3, ELAPOR2,
CUX1, POLR2J, MIR4467, LRWD1, TP53TG1, MIR5090, ALKBH4, TMEM243, CROT, ABCB4, DMTF1, PRKRIP1, ORAI2, LOC100630923, SPDYE6, LOC100289561, MIR4285, SH2B2, SPDYE2B, SPDYE2, ST7, ST7-AS1, ST7-OT4, RASA4, SLC25A40,
RUNDC3B, DBF4, ORC5, STEAP4, SRI, ABCB1, CAV1, CAV2, RELN, FBXL13, LRRC17, DNAJC2, SLC26A5, PMPCB, PSMC2, RPL19P12, NAPEPLD, ARMC10, FAM185A, CLDN12, FBXO47, CWC25, LASP1NB, SPMAP1, MIR4727,
SRCIN1, PSMB3, EPOP, MIR4734, MIR4726, MYL10, CAPZA2, MUC12, TRIM56, MUC17, SERPINE1, MIR4653, VGF, AP1S1, NAT16, MOGAT3, LRRC37A11P, LOC100131347, IFT22, ZNHIT1, FIS1, PLOD3, CLDN15, DPY19L2P2, ZPBP2,
PUS7, PYY2, NLK, GTPBP10, DPY19L2P4, STEAP1, CFAP69, MIR5692A1, STEAP2, GNG11, TFPI2, GNGT1, DLX5, DLX6, DLX6-AS1, SEM1, LASP1, RPL23, SNORA21, CISD3, PIP4K2B, MLLT6, PCGF2, BET1, HEPACAM2,
B3GLCT, MET, AGFG2, ACHE, LRCH4, PTCD1, SAP25, PCOLCE-AS1, FBXO24, BUD31, MIR25, MCM7, MIR106B, MIR93, SRRT, EPHB4, SLC12A9, TRIP6, UFSP1, ZNF789, ATP5MF-PTCD1, CPSF4, AP4M1, PCOLCE, ACTL6B,
TFR2, ATP5MF, MOSPD3, ZBED8L, ZKSCAN5, ZNF394, TAF6, SPDYE3, PMS2P1, NYAP1, MBLAC1, GAL3ST4, MEPCE, ZCWPW1, CASTOR3P, LAMTOR4, PPP1R35, SPACDR, STAG3, TRAPPC14, CNPY4, TSC22D4, MIR4658, COPS6, TRIM4,
OR2AE1, AZGP1, GJC3, AZGP1P1, MIR5692C2, CYP3A4, CYP3A7-CYP3A51P, CYP3A43, ZNF655, PILRB, PILRA, GIGYF1, PVRIG, POP7, GNB2, ZNF3, ZSCAN21, ZKSCAN1, GPC2, CYP3A7, CYP3A5, TMEM225B, ZSCAN25, GPR158, SAMD9,
LMTK2, PEG10, MGC72080, BHLHA15, FZD1, ASNS, TAC1, SDHAF3, SAMD9L, TECPR1, BRI3, VPS50, MIR653, MIR4652, MIR489, CALCR, CDK14, COL1A2, CASD1, SGCE, PDAP1, LOC100506136, ARL5C, ZAN, CYP51A1,
LRRD1, AKAP9, MTERF1, GATAD1, ANKIB1, PEX1, RBM48, MGC16142, KRIT1, PPP1R1B, MIR451A, MIR144, MIR451B, MIR4732, ARPC1B, ARPC1A, MYH16, ZNF804B, DHRS13, FLOT2, EPO, MYO18A, RAB34, TLCD1, RPL23A,
SNORD42B, SNORD4A, SNORD42A, SNORD4B, ERAL1, FAM222B, NPTX2, ADAM22, BAIAP2L1, TMEM130, MIR3609, PLXDC1, KPNA7, PROCA1, KRT18P55, PIPOX, SEZ6, ASB4, PON1, PON3, PON2, PDK4, PHF12, TRAF4, NEK8,
DYNC1I1, FAM133B, STAC2, CACNB1, RPL19, SDF2, SUPT6H, IFT20, TMEM97, VTN, VMA12, MIR4723, SEBOX, CDK6, SMURF1, MIR591, STARD3, TCAP, PNMT, COL26A1, SARM1, TRRAP, SLC13A2, BLTP2, RSKR,
SPAG5-AS1, ALDOC, SPAG5, TNFAIP1, POLDIP2, PPP1R9A, SLC25A13, CEP55, MARK2P9, UNC119, PIGS, FOXN1, CYP26C1, CYP26A1, HHEX, MARCHF5, SLC46A1, AA06, PGAP3, CYP2C8, CYP2C9, FBXL20, MED1, MYOF, CYP2C18,
EXOC6, ENTPD1, KIF11, LGI1, RBP4, PDE6C, CCL2, CCL7, CCL11, CC2D2B, CPNE4, FFAR4, SLC35G3, FNDC8, NLE1, RAD51D, CYP2C19, AADACP1, IDE, IKZF3, RAD51L3-RFFL, RFFL, FRA10AC1, CCL8, CCL13,
TEFM, ACSM6, PDLIM1, KANSL1-AS1, GRB7, MIR4728, MIEN1, SLFN5, SLFN12, SLFN13, ZNF830, CCT6B, UNC45B, PIPSL, GGT3P, LIG3, AADAC, LHFPL3, NOC3L, LINC00865, HELLS, CCL1, PLCE1-AS1, TMEM132E, ERBB2,
DPRXP4, ADAP2, SUCNR1, SLFN11, SLFN12L, PEX12, SLFN14, SNORD7, MIR4733, RNF135, SH3GL1P2, ALDH18A1, TCTN3, TMEM132E-DT, RPP30, ANKRD1, SLC35G1, SUZ12, PPP1R3C, TNKS2, NUDT9P1, FGFBP3, SORBS1, BTAF1, HTR7,
FLJ37201, KIF20B, LINC00502, TBC1D12, MIR107, PANK1, PLCE1, MIR193A, MIR4725, MIR365B, TBC1D29P, SH3GL1P1, UTP6, ARGFXP2, LRRC37BP1, PCGF5, SLC16A12, IFIT5, IFIT1B, IFIT1, KANSL1, MIR4724, RHOT1, TMEM98, SUZ12P1,
COPRS, DNTT, OPALIN, INA, RPEL1, PCGF6, HECTD2, NT5C2, PSMD11, HECTD2-AS1, ATAD5, TM9SF3, TLL2, LIPM, LIPJ, LIPF, LIPN, IFIT2, IFIT3, RNLS, LIPA, GOSR1, LIPK, MIR632, ZNF207,
RAB11FIP4, OMG, MMP28, PGBDF, RASL10B, GAS2L2, AP2B1, EVI2B, SPACA3, BLNK, MIR3157, LRRC37B, MGAT4C, MAGI2, CRLF3, CDK5R1, CCL23, MIR4678, MIR4679-2, MIR4679-1, FAS-AS1, FAS, ACTA2, ANKRD22, PIK3AP1,
MRM1, DHRS11, PIGW, STAMBPL1, MIR346, CADPS, MINPP1, MIR3184, MIR423, C17orf75, CH25H, CDK12, TAF15, EVI2A, RDM1, LYZL6, ZNHIT3, CCL5, RHBDL3, CPD, RGR, GHITM, GPR15LG, ZNF518A, LRIT1,
LRIT2, CCL16, CCL18, CCL14, OPN4, MYO19, GLUD1, MCAT, BIK, MMRN2, ADIRF, SNCG, CCL3, LINC00457, CCL15, CCL15-CCL14, NSRP1, SLIT1-AS1, LCOR, KLLN, CFL1P1, ATAD1, NDUFB8, SEC31B, NEUROD2,
GRID1-AS1, SNORA12, EFCAB5, CWF19L1, TMIGD1, HEATR9, PAPSS2, RFC3, ZAR1L, EEF1DP3, LINC00858, TTLL12, CNNM2, MIR1287, CDHR1, LOXL4, TTLL1, PPRC1, NOLC1, CNNM1, WAPL, AGAP11, BMPR1A, FAM25A, LDB3,
AS3MT, CYP17A1, BORCS7-ASMT, BORCS7, N4BP2L1, MICOS10P1, N4BP2L2-IT2, N4BP2L2, FAM245A, TSPO, LHX1, WNT8B, HIF1AN, ITGBL1, KCNIP2, KCNIP2-AS1, FGF8, NPM3, OGA, HPS6, NKX2-3, BLOC1S2, OLMALINC, SCD, CHUK,
MIR4682, CPN1, ERLIN1, FRAT1, ARHGAP19, TAF5, BRCA2, CCL4, R3HCC1L, PRLHR, LDB1, NANOS1, PITX3, ELOVL3, GOT1, PRDX3, SFXN4, HPS1, MIR4685, PYROXD2, PDS5B, MIR4489, RELA, SNORA19, SLC6A4,
BLMH, MIR4681, KL, RNU6-76P, EIF3A, STARD13-AS, BTRC, LINC00423, MIR3158-2, MIR3158-1, FBXW4, DPCD, POLL, CUTC, ENTPD7, SCUBE1, COX15, SLC25A28, MARVELD1, CALHM3, PKD2L1, C10orf62, ANKRD2, FAM204A, NRCAM,
FRAT2, SH3PXD2A-AS1, CCNJ, GOLGA7B, CALHM2, CRTAC1, MMS19, MCMBP, SIPA1, MIR4690, SEC23IP, CASC2, CACUL1, RAB11FIP2, DENND10, TIAL1, GGNBP2, RGS10, ARMH3, MIR1307, CCSER2, ZFYVE27, SFRP5, NEURL1, DNMBP-AS1,
DNMBP, MORN4, PI4K2A, ATP5MK, HOGA1, UBTD1, NFKB2, PSD, FBXL15, C10orf95, MIR146B, CUEDC2, C10orf95-AS1, PCNX3, UPK3BL1, TRIM8, RRP12, SLC25A45, POLR2J2, LINC01106, GRK5, BAG3, ACTR1A, MIR4482, GSTO1,
GSTO2, GBF1, ITPRIP, NF1, SLK, ABCC2, C10orf88, CUZD1, MIR2909, AATF, AVPI1, LBX1, LBX1-AS1, INSYN2A, EXOSC1, PGAM1, ZDHHC16, ARL3, FANK1, FAM24B, LOC399815, FAM24B-CUZD1, WBP1L, NCOA7, CALHM1,
INPP5F, GRID1, MIR609, SLC68A1, CCDC172, GFRA1, ASIC2, BNIP3, PPP2R2D

Low copy number (441):
MBD3L3, SLC13A1, ZBTB35, MBD3L5, MBD3L4, MBD3L2, TPTE2P3, LOC401134, PSD2, ZNF14, GRAPL, RUNX1, MIR4274, MSN, MALT1, PALLD, SEC24D, KLRC2, GABRR2, FYCO1, MIR3123, ADAMTS20, PDE9A, WDR4, LOC91450,
TBC1D2B, FAM74A4, IPO5, SHC2, RUNX1-IT1, DCT, ARHGAP24, EYS, MIR4306, HSP90AA6P, RMST, MIR19B1, MIR20A, MIR18A, MIR17, MIR92A1, MIR19A, MIR17HG, TGDS, SOX21, GPR180, GPC6-AS2, OXGR1, LINC00359, RAP2A,
ARID1B, ZIC5, ZIC2, FKSG29, MIR623, LOC100506122, SLITRK1, SLITRK6, CYTOR, NDFIP2-AS1, LINC00379, LINC00410, DNAJC3, ARSB, SPANXA2-OT1, RNF113B, MYCBP2-AS1, GPC5-AS1, CYP1B1-AS1, MBNL2, TM9SF2, RBM26, RBM26-AS1, LINC00433, SLITRK5,
MIR4500, POU4F1, UBAC2-AS1, LINC00351, NDFIP2, ADAM29, ACOD1, MIR3170, MIR3665, FBXL3, BTF3P11, MIR622, SPRY2, SLC15A1, HMGB2, SAP30, SCRG1, TMEM132B, BTNL8, CDR2, LINC00331, GPR183, GPR18, OBI1, MIR4500HG,
LINC00353, CLN5, BTNL3, DZIP1, SLAIN1, KCTD12, MIR4276, CEP44, AGMO, UGGT2, NPIPB5, SMG1P1, RNU6-69P, POLR3E, RRN3P3, UBAC2, ALG1L2, GLRA3, LINC00446, TTC7B, MOXD1, FBXO8, LINC00559, HPGD, SCEL,
STK24, HAND2, HAND2-AS1, PCCA, SPATA4, ASB5, LMO7DN, MYCBP2, UCHL3, COMMD6, NALF1, PCDH9-AS3, DOCK9, SPCS3, GALNT7, DIS3, WWOX, NAIP, KANK4, GUSBP9, PLXNA4, HS6ST3, BORA, PPIH, RIMKLA,
ZMYND12, PPCS, MZT1, PIBF1, KLF5, OR51A4, CTAGE11P, LINC00347, LINC00381, ARL17A, WDR17, PCDH9-AS2, NSFP1, VEGFC, C1orf50, LOC100129924, YBX1, CLDN19, P3H1, SVBP, ERMAP, ATXN8OS, TBC1D4, LINC00550, DMAP1,
CCDC30, CCDC144BP, FAM106A, TMCO2, RLF, CAP1, LINC00348, ZNF691, TMEM53, KIF2C, NKAIN3, EDNRB, UROD, AGA, GUCA2B, HYI, MPL, ELOVL1, MED8, CDC20, MRPS6, MIR5584, DOK6, CFAP57, C1orf210,
CFAP144, TIE1, EBNA1BP2, TMEM125, SLC6A9, CCDC24, DONSON, PPT1, ZMPSTE24, COL9A2, SON, SNORD38B, SNORD38A, SNORD46, RPS8, SNORD55, DACH1, HECTD3, LINC00310, GUCA2A, SZT2, OR2T27, MFSD2A, SLC2A1-DT, EIF2B3,
PLK3, DYNLT4, BTBD19, BEST4, ARMH1, CRYZL1, LINC01144, AKR1A1, TOE1, CCDC163, MUTYH, HPDL, MMACHC, PRDX1, GART, KLF17, ATP5PO, SLC5A3, NDUFS5, SKINT1L, EDN2, RGS7, CITED4, ZFP69B, ZNF684,
SCMH1, SLFNL1-AS1, SLFNL1, CTPS1, B4GALT2, HEYL, BMP8A, SNORA55, SLC2A1, TRIT1, MYCL, FOXJ3, IL10RB-DT, IL10RB, DNAJC28, MACF1, LINC00649, KNCN, MKNK1-AS1, ARTN, ATP6V0B, IFNAR2, LINC01548, LINC00333, KDM4A-AS1,
KDM4A, SMAP2, NASP, CCDC17, KCNQ4, NFYC-AS1, MIR30E, MIR30C1, IFNAR1, PABPC4, ODAD4, PPIE, RPS15AP10, GNL2, RSPO1, DNALI1, EPHA10, CDCA8, AIRIM, KLHL27, GPBP1L1, TMEM69, PTCH2, SNIP1, MIR5581,
MEAF6, RHBDL2, CNP, NKIRAS2, DNAJC7, ZNF385C, C1orf122, YRDC, MANEAL, MTF1, ATPAF1, MOB3C, TEX38, EFCAB14-AS1, MKNK1, DPH2, EXO5, GHDC, RIMS3, GPM6A, TMEM50B, FAAH, TSPAN1, POMGNT1, LURAP1,
LRRC41, UQCRH, NSUN4, NT5C1A, PPIEL, LOC644669, KLHL1, LMO7, SMIM11, KCNE2, DMBX1, OLIG1, KAT2A, HSPB9, DHX58, UTP11, FHL3, POU3F1, INPP5B, SF3A3, SLC5A9, ZFP69, ST3GAL3, IFNGR2, STAT5B,
KCNH4, HCRT, ZSWIM5, PRKAA2, NFYC, TRAPPC9, TACSTD2, KRTAP4-4, KRTAP4-6, KRTAP4-3, KRTAP4-2, KRTAP4-1, KRTAP4-9, KRTAP4-5, RAD54L, BMP8B, NDUFV3, IPO13, HPCAL4, CYP4B1, CYP4Z2P, CYP4A11, PDZK1IP1, TAL1, CYP4Z1,
RAB5C, TESK2, OLIG2, ZC3H12A, GJA9, GJA9-MYCBP, MYCBP, RRAGC, FOXD2-AS1, FOXE3, FOXD2, CMPK1, MIR3659, LINC01343, CLYBL, PKNOX1, U2AF1, DLGAP3, C8B, PTPRF, KRTAP9-1, KRTAP4-12, KRTAP4-8, NR1D1, OXCT2,
MIR4426, TMEM61, LOC100507634, MIR4422, ERI3, KRT10-AS1, KRT28, KRT10, EFCAB14, CYP4A22, LINC00853, KRT20, KRT12, KRT23, KRT39, KRTAP3-2, KRTAP3-3, KRTAP3-1, KRT40, KRTAP1-5, LINC01194, USP32P2, DMRTA2, RNF220, CLDN10-AS1,
ORC1, CC2D1B, PRPF38A, KTI12, BTF3L4, ZFYVE9, LITATS1, PAXBP1-AS1, EPCIP, MAST2, CBS, PLPP3, ADPRS, COL8A2, KRTAP4-7, SORCS2

Gene set: OE33
